Gene list: oxidized pyrimidine nucleobase lesion dna n-glycosylase activity
Species: Homo sapiens
Database: Harmonizome dataset GO Molecular Function Annotations
Description: Catalysis of the removal oxidized pyrimidine bases by cleaving the N-C1' glycosidic bond between the oxidized pyrimidine and the deoxyribose sugar. The reaction involves formation of a covalent enzyme-pyrimidine base intermediate. Release of the enzyme and free base by a beta-elimination or a beta, gamma-elimination mechanism results in the cleavage of the DNA backbone 3' of the apyrimidinic (AP) site. (Gene Ontology, GO_0000703)
Link: http://amigo.geneontology.org/amigo/term/GO:0000703
Set type: molecular function
Association: gene-molecular function associations from curated gene annotations
Measurement: association by literature curation

Genes (1):
SMUG1
